Organism: Xenopus laevis
Source: Alliance of Genome Resources disease annotations
Evidence codes: IEA electronic annotation

Associated genes (6):
- il6.L (interleukin 6 L homeolog): marker via orthology, IEA based on IL6 (Hsa)
- il6.S (interleukin 6 S homeolog): marker via orthology, IEA based on IL6 (Hsa)
- maml1.S (mastermind like transcriptional coactivator 1 S homeolog): implicated via orthology, IEA based on MAML1 (Hsa)
- maml1.L (mastermind like transcriptional coactivator 1 L homeolog): implicated via orthology, IEA based on MAML1 (Hsa)
- tnf.L (tumor necrosis factor L homeolog): marker via orthology, IEA based on TNF (Hsa)
- tnf.S (tumor necrosis factor S homeolog): marker via orthology, IEA based on TNF (Hsa)

Disease: keratoconjunctivitis sicca
Drying and inflammation of the conjunctiva as a result of insufficient lacrimal secretion. When found in association with XEROSTOMIA and polyarthritis, it is called SJOGREN'S SYNDROME.
Identifier: DOID:12895
Synonyms: KCS
Parent terms: is a dry eye syndrome; is a keratoconjunctivitis
